Organism: Homo sapiens
Source: Enrichr library Jensen COMPARTMENTS
Set type: proteins located in a subcellular compartment
Resource: http://compartments.jensenlab.org/

Genes (27):
- VWF (von Willebrand factor)
- PTPA (protein phosphatase 2 phosphatase activator)
- CAV1 (caveolin 1)
- FLT1 (fms related receptor tyrosine kinase 1)
- HBB (hemoglobin subunit beta)
- KDR (kinase insert domain receptor)
- NIF3L1 (NGG1 interacting factor 3 like 1)
- IRF6 (interferon regulatory factor 6)
- PERP (p53 apoptosis effector related to PMP22)
- 28S
- FGF2 (fibroblast growth factor 2)
- STRN (striatin)
- PHGDH (phosphoglycerate dehydrogenase)
- ALPP (alkaline phosphatase, placental)
- PTGDR (prostaglandin D2 receptor)
- G6PC1 (glucose-6-phosphatase catalytic subunit 1)
- NOS3 (nitric oxide synthase 3)
- FCN3 (ficolin 3)
- 18S
- EDNRB (endothelin receptor type B)
- OCA2 (OCA2 melanosomal transmembrane protein)
- MYZAP (myocardial zonula adherens protein)
- VEGFA (vascular endothelial growth factor A)
- INVS (inversin)
- GCK (glucokinase)
- TEP1 (telomerase associated protein 1)
- PKP4 (plakophilin 4)

Gene set: Sieve plate
